Organism: Homo sapiens
Source: Harmonizome dataset DisGeNET Gene-Disease Associations
Set type: disease
Association: gene-disease associations curated from genetic association studies
Measurement: genetic association by data aggregation from genome-wide association and other genetic association studies

Genes (79):
- PRPF8 (pre-mRNA processing factor 8)
- RHO (rhodopsin)
- SNU13 (small nuclear ribonucleoprotein 13)
- HK1 (hexokinase 1)
- ADRA2B (adrenoceptor alpha 2B)
- NRL (neural retina leucine zipper)
- FSCN2 (fascin actin-bundling protein 2, retinal)
- LSM2 (LSM2 homolog, U6 small nuclear RNA and mRNA degradation associated)
- BRS3 (bombesin receptor subtype 3)
- PDE6B (phosphodiesterase 6B)
- PDAP1 (PDGFA associated protein 1)
- SPP2 (secreted phosphoprotein 2)
- MAP3K1 (mitogen-activated protein kinase kinase kinase 1)
- SEC63 (SEC63 protein translocation regulator)
- GNB1 (G protein subunit beta 1)
- TOPORS (TOP1 binding arginine/serine rich protein, E3 ubiquitin ligase)
- RDH12 (retinol dehydrogenase 12)
- PLIN2 (perilipin 2)
- EDNRA (endothelin receptor type A)
- TPM3 (tropomyosin 3)
- TIMP2 (TIMP metallopeptidase inhibitor 2)
- SLU7 (spliceosome associated SLU7)
- PIM1 (Pim-1 proto-oncogene, serine/threonine kinase)
- GPR42 (G protein-coupled receptor 42)
- DGKI (diacylglycerol kinase iota)
- ULK1 (unc-51 like autophagy activating kinase 1)
- PRPH2 (peripherin 2)
- OPN4 (opsin 4)
- PRPF31 (pre-mRNA processing factor 31)
- PGK1 (phosphoglycerate kinase 1)
- SRSF2 (serine and arginine rich splicing factor 2)
- PRPF3 (pre-mRNA processing factor 3)
- NR2E3 (nuclear receptor subfamily 2 group E member 3)
- CHM (CHM Rab escort protein)
- METTL9 (methyltransferase 9, His-X-His N1(pi)-histidine)
- RP1 (RP1 axonemal microtubule associated)
- SEMA4A (semaphorin 4A)
- RPGR (retinitis pigmentosa GTPase regulator)
- PRPF4 (pre-mRNA splicing tri-snRNP complex factor PRPF4)
- AIPL1 (AIP like 1 HSP90 co-chaperone)
- LPAR2 (lysophosphatidic acid receptor 2)
- IMPDH1 (inosine monophosphate dehydrogenase 1)
- KLHL7 (kelch like family member 7)
- PDE6G (phosphodiesterase 6G)
- PRPH (peripherin)
- AMY2B (amylase alpha 2B)
- ROM1 (retinal outer segment membrane protein 1)
- COL6A6 (collagen type VI alpha 6 chain)
- CUL3 (cullin 3)
- SNRNP200 (small nuclear ribonucleoprotein U5 subunit 200)
- INS (insulin)
- EPO (erythropoietin)
- AAR2 (AAR2 splicing factor)
- CDK5 (cyclin dependent kinase 5)
- RP9 (RP9 pre-mRNA splicing factor)
- PMPCA (peptidase, mitochondrial processing subunit alpha)
- LPIN1 (lipin 1)
- ACKR3 (atypical chemokine receptor 3)
- CA4 (carbonic anhydrase 4)
- APOE (apolipoprotein E)
- AMY2A (amylase alpha 2A)
- SAG (S-antigen visual arrestin)
- COPS5 (COP9 signalosome subunit 5)
- RP2 (RP2 activator of ARL3 GTPase)
- PRPF6 (pre-mRNA processing factor 6)
- TST (thiosulfate sulfurtransferase)
- LONP1 (lon peptidase 1, mitochondrial)
- PKN1 (protein kinase N1)
- REG3A (regenerating family member 3 alpha)
- ADIPOR1 (adiponectin receptor 1)
- HSP90AA1 (heat shock protein 90 alpha family class A member 1)
- STATH (statherin)
- CRX (cone-rod homeobox)
- ADRA1A (adrenoceptor alpha 1A)
- CXCR6 (C-X-C motif chemokine receptor 6)
- ESRRB (estrogen related receptor beta)
- RPE65 (retinoid isomerohydrolase RPE65)
- RP1L1 (RP1 like 1)
- SSTR4 (somatostatin receptor 4)

Set: Autosomal Dominant Retinitis Pigmentosa
Link: https://www.disgenet.org/browser/0/1/0/C0339525
